carotene metabolic process
Sus scrofa, Gene Ontology annotations

The chemical reactions and pathways involving carotenes, hydrocarbon carotenoids.

Identifier: GO:0016119
Synonyms: carotene metabolism
Parent terms: is a terpene metabolic process
Child terms with annotated genes: carotene catabolic process (2)
Aspect: biological process
Evidence codes: IEA electronic annotation

Genes annotated directly (1):
- BCO2 (beta-carotene oxygenase 2): involved in, IEA

Further genes annotated to more specific terms (1):
- BCO1 (beta-carotene oxygenase 1)
